Cell type: Myofibroblasts, Gut
Species: Homo sapiens
Database: singleCellBase
Papers: Single-Cell Genomic Characterization Reveals the Cellular Reprogramming of the Gastric Tumor Microenvironment
Tissue: Gut

Markers, PMID 32060101 (1):
ACTA2
